autism spectrum disorder
Saccharomyces cerevisiae S288C, Alliance of Genome Resources disease annotations

A pervasive developmental disorder that is a spectrum of psychological conditions. The disease has symptom widespread abnormalities of social interactions and communication, has symptom severely restricted interests and has symptom highly repetitive behavior.

Identifier: DOID:0060041
Synonyms: ASD; Autism Spectrum Disorders
Parent terms: is a pervasive developmental disorder
Child terms with annotated genes: Asperger syndrome (1); autistic disorder (31)
Evidence codes: IEA electronic annotation; IMP mutant phenotype; ISS sequence or structural similarity

Associated genes (40):
- AGC1 (citrin): marker via orthology, IEA based on SLC25A12 (Hsa)
- ALD2 (aldehyde dehydrogenase (NAD(+)) ALD2): implicated via orthology, IEA based on ALDH1L1 (Hsa)
- ALD3 (aldehyde dehydrogenase (NAD(+)) ALD3): implicated via orthology, IEA based on ALDH1L1 (Hsa)
- ALD4 (aldehyde dehydrogenase (NADP(+)) ALD4): implicated via orthology, IEA based on alh-1 (Cel)
- ALD5 (aldehyde dehydrogenase (NAD(P)(+)) ALD5): implicated via orthology, IEA based on ALDH1L1 (Hsa), alh-1 (Cel)
- ALD6 (aldehyde dehydrogenase (NADP(+)) ALD6): implicated via orthology, IEA based on ALDH1L1 (Hsa), alh-1 (Cel)
- BPH1 (Bph1p): implicated via orthology, IEA based on Wdfy3 (Mmu), bchs (Dme)
- CDC12 (septin CDC12): implicated via orthology, IEA based on Septin4 (Dme)
- CDC33 (translation initiation factor eIF4E): implicated via orthology, IEA based on Eif4e (Mmu) | implicated, ISS based on EIF4E (Hsa) PMID:28542158
- CHD1 (chromatin-remodeling ATPase CHD1): implicated via orthology, IEA based on Chd1 (Dme)
- CLA4 (serine/threonine protein kinase CLA4): implicated via orthology, IEA based on Pak (Dme), Pak2 (Mmu)
- COF1 (cofilin): implicated via orthology, IEA based on tsr (Dme)
- CUL3 (cullin CUL3): implicated via orthology, IEA based on Cul3 (Dme)
- EFR3 (Efr3p): implicated, ISS based on EFR3A (Hsa) PMID:24860643
- ELP2 (Elongator subunit ELP2): implicated via orthology, IEA based on Elp2 (Mmu)
- FMS1 (polyamine oxidase): implicated via orthology, IEA based on MAOA (Hsa)
- FUS3 (mitogen-activated serine/threonine-protein kinase FUS3): implicated via orthology, IEA based on Mapk1 (Mmu)
- JHD1: implicated via orthology, IEA based on KDM2A (Hsa)
- JHD2 (histone demethylase): implicated via orthology, IEA based on Kdm5 (Dme)
- KSS1 (mitogen-activated serine/threonine-protein kinase KSS1): implicated via orthology, IEA based on Mapk1 (Mmu)
- MUP1 (Mup1p): implicated via orthology, IEA based on Slc7a5 (Mmu)
- MUP3 (Mup3p): implicated via orthology, IEA based on Slc7a5 (Mmu)
- NAN1 (Nan1p): implicated, ISS based on COP1 (Hsa) PMID:28542158
- NAT1 (peptide alpha-N-acetyltransferase complex A subunit NAT1): implicated, ISS based on NAA15 (Hsa) PMID:29656860
- NHX1 (bifunctional K:H/Na:H antiporter NHX1): implicated via orthology, IEA based on Nhe3 (Dme), Slc9a9 (Mmu)
- PKH1 (serine/threonine protein kinase PKH1): implicated via orthology, IEA based on Pdk1 (Dme)
- PKH2 (serine/threonine protein kinase PKH2): implicated via orthology, IEA based on Pdk1 (Dme)
- PKH3 (protein kinase PKH3): implicated via orthology, IEA based on Pdk1 (Dme)
- PKP1 (protein kinase PKP1): implicated via orthology, IEA based on Bckdk (Mmu)
- PKP2 (protein kinase PKP2): implicated via orthology, IEA based on Bckdk (Mmu)
- RLM1 (Rlm1p): implicated via orthology, IEA based on mef-2 (Cel)
- SEC12 (Sar family guanine nucleotide exchange factor SEC12): implicated, ISS based on GNB1L (Hsa) PMID:28542158
- SEC18 (AAA family ATPase SEC18): implicated via orthology, IEA based on Nsf (Mmu)
- SKM1 (putative serine/threonine protein kinase SKM1): implicated via orthology, IEA based on Pak2 (Mmu)
- SMP1 (Smp1p): implicated via orthology, IEA based on mef-2 (Cel)
- STE20 (mitogen-activated protein kinase kinase kinase kinase STE20): implicated via orthology, IEA based on Pak (Dme), Pak2 (Mmu)
- TEP1 (putative phosphatidylinositol-3,4,5-trisphosphate 3-phosphatase): implicated via orthology, IEA based on Pten (Mmu)
- TIF3 (Tif3p): marker via orthology, IEA based on EIF4B (Hsa)
- TMA22 (Tma22p): implicated, IMP PMID:34016977; ISS based on DENR (Hsa) PMID:34016977
- UBP1 (ubiquitin-specific protease UBP1): implicated via orthology, IEA based on USP30 (Hsa)

Further genes annotated to more specific terms (23):
- ADE13 (adenylosuccinase ADE13)
- AIM17 (Aim17p)
- ALE2 (Ale2p)
- BUD5 (Ras family guanine nucleotide exchange factor BUD5)
- CCH1 (calcium channel protein CCH1)
- CRN1 (coronin)
- GIS1 (histone demethylase GIS1)
- GLO1 (lactoylglutathione lyase GLO1)
- HSP60 (chaperone ATPase HSP60)
- IRA1 (GTPase-activating protein IRA1)
- IRA2 (Ras GTPase activating protein IRA2)
- MHT1 (S-adenosylmethionine-homocysteine S-methyltransferase MHT1)
- MOH1 (Moh1p)
- PBP1 (Pbp1p)
- PBP2 (telomere maintenance protein PBP2)
- PIS1 (CDP-diacylglycerol--inositol 3-phosphatidyltransferase)
- PPH3 (phosphoprotein phosphatase PP4 catalytic subunit PPH3)
- RPH1 (Rph1p)
- RPL10 (60S ribosomal protein uL16 RPL10)
- SMK1 (mitogen-activated protein kinase SMK1)
- SNC1 (SNAP receptor SNC1)
- TDA4 (Tda4p)
- TUF1 (translation elongation factor Tu)
